# miR-431-5p (seed GUCUUGC)

Organism: Homo sapiens
Source: TargetScanHuman 8.0
Method: default predictions from seed matches in 3' UTRs; a lower score predicts stronger repression

Members: hsa-miR-431-5p UGUCUUGCAGGCCGUCAUGCA

Cumulative weighted context++ score -0.4 or lower (18):
- ALG8 (ALG8 alpha-1,3-glucosyltransferase)
- ATP6V0E1 (ATPase H+ transporting V0 subunit e1)
- CA1 (carbonic anhydrase 1)
- CDPF1 (cysteine rich DPF motif domain containing 1)
- DSCR4 (Down syndrome critical region 4)
- FPGT (fucose-1-phosphate guanylyltransferase)
- LHX8 (LIM homeobox 8)
- LYPD6 (LY6/PLAUR domain containing 6)
- MEFV (MEFV innate immunity regulator, pyrin)
- NRXN3 (neurexin 3)
- PBOV1 (prostate and breast cancer overexpressed 1)
- PITPNA (phosphatidylinositol transfer protein alpha)
- RBBP9 (RB binding protein 9, serine hydrolase)
- SELENOT (selenoprotein T)
- SERTM1 (serine rich and transmembrane domain containing 1)
- SMARCA5 (SNF2 related chromatin remodeling ATPase 5)
- SPATA8 (spermatogenesis associated 8)
- UBE2D1 (ubiquitin conjugating enzyme E2 D1)

Score from -0.4 to -0.2 (47):
- SOCS6 (suppressor of cytokine signaling 6)
- MEIS1 (Meis homeobox 1)
- BTBD1 (BTB domain containing 1)
- NETO1 (neuropilin and tolloid like 1)
- NR3C2 (nuclear receptor subfamily 3 group C member 2)
- XIAP (X-linked inhibitor of apoptosis)
- NCBP3 (nuclear cap binding subunit 3)
- C1orf94 (chromosome 1 open reading frame 94)
- HIPK3 (homeodomain interacting protein kinase 3)
- CD34 (CD34 molecule)
- LDB3 (LIM domain binding 3)
- DLX3 (distal-less homeobox 3)
- BTF3L4 (basic transcription factor 3 like 4)
- SLC35B3 (solute carrier family 35 member B3)
- SYT14 (synaptotagmin 14)
- FADS6 (fatty acid desaturase 6)
- TBC1D10C (TBC1 domain family member 10C)
- DST (dystonin)
- ZBED3 (zinc finger BED-type containing 3)
- TRIM39 (tripartite motif containing 39)
- SYNGR3 (synaptogyrin 3)
- ANKH (ANKH inorganic pyrophosphate transport regulator)
- GATA6 (GATA binding protein 6)
- AKAP1 (A-kinase anchoring protein 1)
- MOCS1 (molybdenum cofactor synthesis 1)
- EPB41L1 (erythrocyte membrane protein band 4.1 like 1)
- ZNF280C (zinc finger protein 280C)
- LINC02873 (long independently transcribed non-coding RNA 2873)
- STX5 (syntaxin 5)
- SLC71A2 (solute carrier family 71 member 2)
- SORCS1 (sortilin related VPS10 domain containing receptor 1)
- CLTC (clathrin heavy chain)
- CEP72 (centrosomal protein 72)
- NRG2 (neuregulin 2)
- RIPOR2 (RHO family interacting cell polarization regulator 2)
- CCSAP (centriole, cilia and spindle associated protein)
- TCF7L1 (transcription factor 7 like 1)
- RBPMS (RNA binding protein, mRNA processing factor)
- ATP2B1 (ATPase plasma membrane Ca2+ transporting 1)
- STT3B (STT3 oligosaccharyltransferase complex catalytic subunit B)
- CHST2 (carbohydrate sulfotransferase 2)
- TMEM200B (transmembrane protein 200B)
- DIRAS2 (DIRAS family GTPase 2)
- NKX6-1 (NK6 homeobox 1)
- RP11-766F14.2
- RPS15A (ribosomal protein S15a)
- CHODL (chondrolectin)

Score weaker than -0.2, or not scored (104):
- AC024940.1
- AGO1 (argonaute RISC component 1)
- AIFM1 (apoptosis inducing factor mitochondria associated 1)
- AKAP12 (A-kinase anchoring protein 12)
- ALG9 (ALG9 alpha-1,2-mannosyltransferase)
- AMIGO1 (adhesion molecule with Ig like domain 1)
- ANKRD52 (ankyrin repeat domain 52)
- ARHGEF40 (Rho guanine nucleotide exchange factor 40)
- ASXL2 (ASXL transcriptional regulator 2)
- BRPF3 (bromodomain and PHD finger containing 3)
- CASTOR2 (cytosolic arginine sensor for mTORC1 subunit 2)
- CC2D1B (coiled-coil and C2 domain containing 1B)
- CCDC120 (coiled-coil domain containing 120)
- CCDC88A (coiled-coil and HOOK domain protein 88A)
- CCSER2 (coiled-coil serine rich protein 2)
- CDK14 (cyclin dependent kinase 14)
- CELF2 (CUGBP Elav-like family member 2)
- CEP135 (centrosomal protein 135)
- CFAP97D1 (CFAP97 domain containing 1)
- CNTD1 (cyclin N-terminal domain containing 1)
- COG1 (component of oligomeric golgi complex 1)
- COL12A1 (collagen type XII alpha 1 chain)
- DAAM1 (dishevelled associated activator of morphogenesis 1)
- DAB2IP (DAB2 interacting protein)
- DPY19L3 (dpy-19 like C-mannosyltransferase 3)
- DYRK2 (dual specificity tyrosine phosphorylation regulated kinase 2)
- EIF4E (eukaryotic translation initiation factor 4E)
- EYA4 (EYA transcriptional coactivator and phosphatase 4)
- FBXO32 (F-box protein 32)
- FBXO40 (F-box protein 40)
- FOCAD (focadhesin)
- GFPT1 (glutamine--fructose-6-phosphate transaminase 1)
- GLIS2 (GLIS family zinc finger 2)
- GMFB (glia maturation factor beta)
- HAUS5 (HAUS augmin like complex subunit 5)
- HCN1 (hyperpolarization activated cyclic nucleotide gated potassium channel 1)
- HHIP (hedgehog interacting protein)
- HNRNPDL (heterogeneous nuclear ribonucleoprotein D like)
- IRF2BP2 (interferon regulatory factor 2 binding protein 2)
- KDM5A (lysine demethylase 5A)
- KDM7A (lysine demethylase 7A)
- KIAA1549 (KIAA1549)
- KLF12 (KLF transcription factor 12)
- LAMC2 (laminin subunit gamma 2)
- LAMP5 (lysosome associated membrane protein 5)
- LEMD3 (LEM domain containing 3)
- LGALS8 (galectin 8)
- LPP (LIM domain containing preferred translocation partner in lipoma)
- LRP10 (LDL receptor related protein 10)
- MARCHF6 (membrane associated ring-CH-type finger 6)
- MDGA2 (MAM domain containing glycosylphosphatidylinositol anchor 2)
- MLXIP (MLX interacting protein)
- MSI2 (musashi RNA binding protein 2)
- MTCL3 (MTCL family member 3)
- N4BP1 (NEDD4 binding protein 1)
- NFATC2 (nuclear factor of activated T cells 2)
- NOL4L (nucleolar protein 4 like)
- NOX5 (NADPH oxidase 5)
- NSG2 (neuronal vesicle trafficking associated 2)
- NUCLEOLIN (nucleolin multifunctional protein)
- PARVA (parvin alpha)
- PCGF3 (polycomb group ring finger 3)
- PCNP (PEST proteolytic signal containing nuclear protein)
- PIGV (phosphatidylinositol glycan anchor biosynthesis class V)
- PPIC (peptidylprolyl isomerase C)
- PPIL6 (peptidylprolyl isomerase like 6)
- PPP2CA (protein phosphatase 2 catalytic subunit alpha)
- PRKD1 (protein kinase D1)
- PTCHD1 (patched domain containing 1)
- PTPRF (protein tyrosine phosphatase receptor type F)
- RAB4B (RAB4B, member RAS oncogene family)
- RAB5B (RAB5B, member RAS oncogene family)
- RBM48 (RNA binding motif protein 48)
- RNFT2 (ring finger protein, transmembrane 2)
- ROCK1 (Rho associated coiled-coil containing protein kinase 1)
- RUBCN (rubicon autophagy regulator)
- SIN3A (SIN3 transcription regulator family member A)
- SLC25A53 (solute carrier family 25 member 53)
- SLC7A11 (solute carrier family 7 member 11)
- SLX4IP (SLX4 interacting protein)
- SMAD4 (SMAD family member 4)
- SMURF1 (SMAD specific E3 ubiquitin protein ligase 1)
- SMURF2 (SMAD specific E3 ubiquitin protein ligase 2)
- SORL1 (sortilin related receptor 1)
- SPATS2 (spermatogenesis associated serine rich 2)
- SPRED3 (sprouty related EVH1 domain containing 3)
- SRPX2 (sushi repeat containing protein X-linked 2)
- ST3GAL6 (ST3 beta-galactoside alpha-2,3-sialyltransferase 6)
- STK16 (serine/threonine kinase 16)
- STX7 (syntaxin 7)
- TAF1D (TATA-box binding protein associated factor, RNA polymerase I subunit D)
- TAOK1 (TAO kinase 1)
- TBC1D12 (TBC1 domain family member 12)
- TBPL1 (TATA-box binding protein like 1)
- THRB (thyroid hormone receptor beta)
- TOR2A (torsin family 2 member A)
- TTC33 (tetratricopeptide repeat domain 33)
- TTC39A (tetratricopeptide repeat domain 39A)
- U2SURP (U2 snRNP associated SURP domain containing)
- UBIAD1 (UbiA prenyltransferase domain containing 1)
- WDR55 (WD repeat domain 55)
- YLPM1 (YLP motif containing 1)
- ZEB1 (zinc finger E-box binding homeobox 1)
- ZNF644 (zinc finger protein 644)
